# Diabetic Nephropathies

Organism: Homo sapiens
Source: Enrichr library PhenGenI Association 2021
Set type: genes mapped to variants associated with a trait
Resource: https://www.ncbi.nlm.nih.gov/gap/phegeni

Genes (230):
RPL21P43 SLC7A15P CDCA2 CERS6 FUT9 MSANTD4 NPY2R MIR646HG CARS1 RPL32P17 TNFRSF19 CSMD3 SEPHS1P2 MIR6880 HSPE1P1 AJAP1 RNA5SP86 HIGD1AP6 RPL31P29 DNAH11 OTX2 COTL1P1 SSR1P2 CNTNAP2 OR6X1
FRMD3 FABP2 ABTB3 NRXN3 HSPD1P13 PKD1L2 LINC01266 SPINK4 PDE5A TFAMP2 CHN2 ATG3P1 LINC01933 TBC1D27P MRPS36P3 GUCY1A1 MIR4422 RANP6 MARCHF11 TRPS1 TAPT1 STX8 IRX5 FGF12 SNRPD2P1
PCBD1 RPS7P7 MCTP2 LOC100506444 ENKUR EBF2 NMUR2 RBM46 JKAMPP1 LOC100294145 MIR5100 NTN1 HLA-DRA LINC01003 TUBBP9 PRR23E RNU6-34P MTCO3P1 NPM1P48 GK6P MGMT RPL37A WSCD1 LOC645513 CD200R1L
CDK5P1 ELMO1 TTC21B LINC01134 MYH9 UBE2WP1 SCAF8 MARK2P15 SNORA33 HMGN2P8 LINC01550 CCDC80 PCNPP3 CCNE1 PDE2A NECAP1P1 RIOK3P1 B4GALT1-AS1 FLJ31662 KCNMA1 PEX7 LOC101927040 IDNK RYR3 MAP3K5
ST13P20 LOC102724087 UBA52P7 PCSK6 LINC01061 ZBTB10 AFF3 LOC100130698 LOC101927627 NEGR1 AP1S2 ITPR1 TBXAS1 PSMB3P2 MECOM RPLP0P7 ZNF202 SASH1 MAP3K15 LOC730100 KCNH7 TEX29 LINC00951 LOC101929505 LINC01249
ZNF496 KRT2 RPL36AP1 TMEM63C HNF4G RPSAP52 RETREG1 KL CNPY3 NME8 NAV3 NRXN1 ARF4P5 LINC01163 ITGA6 CTAGE1 URI1 LOC101928964 FBXO8 SUCLG2 UNC5B LINC00618 TYRP1 RPL36AP21 RPL32P14
SYK PTMAP8 RPS5P5 KDM4D RPA2P2 RPS20P19 C11orf87 IRX6 LURAP1L ERBB4 SORCS3 APOL1 PRRC2A NOTCH4 PTPN13 BMS1 LINC00676 TENM2 TMEM68 RNF17 MYO16-AS1 SLC35B3 LIMK2 SMYD3 GATA6
RPS27P22 MIR4776-2 PCED1CP GOT2P1 HTR7 RPL18P7 NRG3 RAPGEF5 ZNF622 SCARNA27 IGSF22 MED13L MS4A4A JAK1 SCARB1 GAP43 NLRP3 TOMM22P3 SOX5 PROM1 TBC1D31 HLA-DQB1 LY86-AS1 MCPH1 RNA5SP249
TSBP1 IGSF11 LOC284661 RPL23AP54 EEF1A1P37 RNF10 ART2P BTNL2 SBF1P1 GPR141 HMGB1P13 CHL1-AS1 RNU5F-7P MMP3 AGMO AUH KERA STEAP1B SMIM13 GRXCR1 PDHA2 CDK7P1 LAMC1 ABCC4 MYO5B
KRT18P28 LOC101928429 CRCP CCT6P5 MMP12
